Gene list: Generalized Clonic Seizures
Species: Homo sapiens
Database: Harmonizome dataset DisGeNET Gene-Disease Associations
Description: Seizures with regularly repetitive myoclonus, involving the same muscle groups, at a frequency of about 2-3 c/sec. (Human Phenotype Ontology, HP_0011169)
Link: https://www.disgenet.org/browser/0/1/0/C4023499
Set type: disease
Association: gene-disease associations curated from genetic association studies
Measurement: genetic association by data aggregation from genome-wide association and other genetic association studies

Genes (18):
- DPM2 (dolichyl-phosphate mannosyltransferase subunit 2, regulatory)
- SIK1 (salt inducible kinase 1)
- PCDH19 (protocadherin 19)
- PSAP (prosaposin)
- STXBP1 (syntaxin binding protein 1)
- SLC25A22 (solute carrier family 25 member 22)
- TRIM8 (tripartite motif containing 8)
- GNAO1 (G protein subunit alpha o1)
- CASK (calcium/calmodulin dependent serine protein kinase)
- ARX (aristaless related homeobox)
- PIGQ (phosphatidylinositol glycan anchor biosynthesis class Q)
- CDKL5 (cyclin dependent kinase like 5)
- KCNA1 (potassium voltage-gated channel subfamily A member 1)
- PIGP (phosphatidylinositol glycan anchor biosynthesis class P)
- NEUROD2 (neuronal differentiation 2)
- PNKP (polynucleotide kinase 3'-phosphatase)
- SCN2A (sodium voltage-gated channel alpha subunit 2)
- ACSF3 (acyl-CoA synthetase family member 3)
